Organism: Caenorhabditis elegans
Source: WormEnrichr library RNAi Phenotypes WormBase 2018
Set type: genes associated with a phenotype

Genes (18):
ani-1 arx-2 arx-4 arx-5 arx-6 arx-7 hda-1 hmp-1 hmp-2 hmr-1 let-502 nmy-2 pign-1 ulp-2 wsp-1 wve-1 Y52B11A.11 Y71F9AL.6

Set: ventral closure defective WBPhenotype:0001908
